protein kinase binding
Homo sapiens, Harmonizome dataset GO Molecular Function Annotations 2025

Interacting selectively and non-covalently with a protein kinase, any enzyme that catalyzes the transfer of a phosphate group, usually from ATP, to a protein substrate. (Gene Ontology, GO_0019901)

Link: http://amigo.geneontology.org/amigo/term/GO:0019901
Set type: molecular function
Association: gene-molecular function associations from curated gene annotations
Measurement: association by literature curation

Genes (528):
ABL1, ACE, ACSL3, ACTA2, ACTBL2, ACTG1, ACTL8, ACVR1, ACVRL1, ADAM10, ADAM9, ADCY4, ADCY6, ADD2, ADIPOR1, ADRA2A, AGAP2, ANK2, ANKRA2, ANKRD2, AP1B1, AP2A1, AP2A2, APP, APPL1,
ARHGAP33, ARHGEF7, ATF4, ATF7, ATG101, ATG13, AURKA, AVPR1A, AVPR1B, AXIN1, AXIN2, BACE1, BAD, BAG5, BANK1, BCAR1, BCL10, BCL2L1, BCL2L14, BECN1, BICD1, BLNK, BMPR2, BORA, CACUL1,
CADPS, CALM1, CALM2, CALM3, CAMK2N1, CAMK2N2, CASP9, CASS4, CAV1, CAV2, CAVIN2, CAVIN3, CCDC102B, CCDC88A, CCNA2, CCNB1, CCND1, CCND2, CCND3, CCNK, CCNT2, CD226, CD24, CD247, CD3E,
CD4, CDC25A, CDC25B, CDC25C, CDC42, CDC6, CDH5, CDK5R1, CDK5R2, CDK5RAP1, CDK5RAP2, CDK5RAP3, CDKN1B, CDKN2A, CDKN2B, CDKN2C, CDKN2D, CDPF1, CEACAM1, CEACAM20, CEACAM21, CEACAM4, CEACAM7, CEP152, CEP43,
CHEK2, CIMAP3, CIRSR, CKS1B, CKS2, CLASP2, CLTC, CMC4, CNKSR2, CNTLN, CPAP, CRK, CRTAC1, CSK, CSPG4, CTBP2, CYLD, DAB2IP, DACT1, DACT2, DACT3, DAXX, DAZAP2, DBF4B, DCTN1,
DCTN2, DCX, DELE1, DHDDS, DIRAS1, DLG1, DNAJA3, DNAJB2, DNAJC3, DNM1, DOK7, DSPP, DUSP10, DUSP12, DUSP16, DUSP19, DUSP22, DUSP3, DVL1, EEF1A1, EEF1A2, EEF2, ELAVL1, EPHA1, EPHA4,
ERCC6L2, ERRFI1, ESR1, EXOC2, EZR, FAF1, FBXO5, FBXO7, FBXW5, FERMT2, FGR, FIRRM, FOXM1, FOXO3, FRMD5, FZD5, GATA6, GCH1, GCSAM, GDF3, GDNF, GHR, GNAT1, GOLGA2, GP6,
GPRC5B, GRB2, GRB7, GRK5, GRM5, GSK3A, GSK3B, GSKIP, GSTP1, HCLS1, HDAC5, HDAC7, HDAC9, HIF1A, HINT1, HNRNPA0, HSF1, HSP90AA1, HSPB1, IBTK, IFNAR2, IKBKB, IL15RA, IL31RA, ILK,
INKA1, INKA2, IQGAP1, IRAK1, IRAK3, IRAK4, IRF5, IRGM, IRS1, ITGAV, ITGB1, ITGB2, JAK2, JTB, KAT2B, KCNA5, KCNQ1, KHDRBS1, KIF11, KIF13B, KIF14, KIF20A, KIZ, LATS1, LAX1,
LCK, LIME1, LIMS1, LLGL1, LNCOG, LOC102724428, LRBA, LRRC7, MACROH2A1, MAD2L2, MAML1, MAP2K3, MAP2K6, MAP2K7, MAP3K1, MAP3K11, MAP3K12, MAP3K13, MAP3K2, MAP4K2, MAPK4, MAPK7, MAPK8, MAPK8IP1, MAPK8IP2,
MAPK8IP3, MAPKAP1, MAPKAPK2, MAPKAPK3, MAPKAPK5, MAPRE1, MAPRE3, MAPT, MARVELD3, MAVS, MICAL2, MPP2, MPP3, MSN, MVP, MYH6, NAIP, NBEA, NBEAL1, NBEAL2, NBR1, NCOA3, NEDD9, NEFH, NEK6,
NEK9, NELL1, NELL2, NOD2, NOX4, NPM1, NR3C1, NR4A3, NSF, OXSR1, PARN, PARP1, PAX6, PDCD10, PDE3B, PDGFRB, PDLIM5, PDZD2, PEBP1, PFKFB2, PGAM4, PHYHIP, PICK1, PIH1D1, PINK1,
PJA2, PKD1, PKIA, PKN1, PKN2, PKP2, PLCG1, PLCG2, PLEK, PLK1, POLA1, POTEE, POTEF, POTEI, POTEJ, PPEF2, PPM1D, PPP1CB, PPP1CC, PPP1R12A, PPP1R15A, PRAM1, PRC1, PRDX3, PRKAB1,
PRKAB2, PRKAG1, PRKAG2, PRKAG3, PRKAR1A, PRKAR1B, PRKAR2A, PRKAR2B, PRKCA, PRKCB, PRKCD, PRKCH, PRKCSH, PRKD2, PRKG2, PRKN, PRKRIP1, PROC, PRR7, PTK2, PTN, PTPN1, PTPN11, PTPN2, PTPN23,
PTPN5, PTPN6, PTPRC, PTPRJ, PTPRK, PTPRR, PYDC1, QARS1, RAB11FIP2, RAC2, RACGAP1, RACK1, RAD9A, RARA, RB1CC1, RBBP6, RCC2, RELA, RELB, REXO2, RFFL, RGCC, RHOA, RHOBTB1, RHOBTB2,
RHOC, RHOF, RHOG, RHOH, RHOJ, RHOQ, RHOU, RHOV, RICTOR, RNASE1, RND1, RND2, RND3, RNF13, RNF138, RORA, RPS19, RPS3, RPS6, RPS7, RPTOR, RYR2, SACK1A, SACK1B, SACK1C,
SACK1D, SACK1E, SACK1F, SACK1G, SACK1H, SASH1, SCN5A, SCRIB, SH2B3, SIKE1, SIRPA, SIRT1, SKAP1, SKI, SLC12A2, SLC12A4, SLC12A5, SLC12A6, SLC12A7, SMAD1, SMAD3, SMCR8, SMIM26, SMOX, SNAP91,
SOCS1, SOX9, SPAG9, SPDYA, SPDYC, SPDYE1, SPDYE10, SPDYE11, SPDYE12, SPDYE13, SPDYE14, SPDYE16, SPDYE17, SPDYE18, SPDYE2, SPDYE21, SPDYE2B, SPDYE3, SPDYE4, SPDYE5, SPDYE6, SPDYE8, SPG11, SPNS1, SPRED1,
SPRED2, SPRED3, SPRY2, SQSTM1, SRCIN1, STAP1, STAT3, STING1, STK11IP, STK38, STX1B, SUFU, SV2A, SYN1, TANK, TAOK2, TBC1D14, TBL2, TCF7L1, TCF7L2, TCL1A, TCL1B, TELO2, TEX14, TFRC,
TICAM1, TIRAP, TJP2, TNIP1, TNIP2, TNNI3, TOM1L1, TOM1L2, TOP2A, TP53RK, TP73, TPCN2, TPR, TPX2, TRAF6, TRAP1, TREM2, TRIB1, TRIB2, TRIB3, TRIM22, TRIM49, TRIM5, TRIM6-TRIM34, TRIP4,
TRPV4, TSKS, TTR, TUBA4A, TWF2, UFL1, UGT1A10, UGT1A7, UNC5C, USF1, USP37, UTRN, VDAC1, VHL, VRK1, VRK2, WARS1, WAS, WDR45, WNK1, XBP1, XIAP, YWHAG, YWHAZ, ZBTB4,
ZC3HC1, ZFP36, ZFYVE26
